Organism: Homo sapiens
Source: Harmonizome dataset GWASdb SNP-Disease Associations
Set type: disease
Association: gene-disease associations by manual GWAS curation
Measurement: genetic association by data aggregation from genome-wide association and other genetic association studies

Genes (235):
F7, MC1R, IRF4, ABO, NPRL3, F10, SURF4, BCL11A, OR51B5, FANCA, HBB, NOS1AP, HNF4A, UBQLNL, PROCR, HBG1, GCKR, OR51F1, CNOT1, UGT1A10, OR52I2, CEP85L, VWF, CSNK2A1, OR51E2,
OR51I1, KCNQ1, RNF207, RRM1, STIM1, OR51B6, ATP1B1, HBBP1, PCIF1, NAP1L4, SCN5A, CSMD1, EIF6, HBZ, SYT9, CT83, LIG3, TYR, SURF2, EPB41L4A, WWOX, NRP1, BNC2, SOX5, APOA5,
AKAP6, RYR1, SLC26A9, COL17A1, OTUD3, FADS1, ESRRG, LMNTD2, ZPR1, RFX3, PRKCQ, C18ORF21, TCL6, DPT, TCF7L2, BUD13, ARHGAP10, RAF1, TMEM44, PTPRG, FGF1, ADGRL3, RPRD1A, PDE3A, SLC4A4,
MCC, CDH9, DYNC2H1, NCKAP1L, CNKSR3, CLDN15, TRPM7, ELMO1, IL5RA, AGTR2, ASIC2, TTN, LDLRAD3, SCAND3, EXT1, PAIP2B, OSBPL6, KCNH2, PHEX, STAB2, ST6GALNAC3, ZNF204P, RBMS3, PHACTR1, HYKK,
SGCD, FBXL18, IFRD1, PDZRN3, ABCB11, AHRR, CNTNAP2, CCND2, DYSF, CDH26, ANKRD6, CLEC12B, PHF11, CLDN14, CACNA2D2, HK2, CDH2, FOXP1, ATP6V0A4, CAMK1D, SCN11A, LDB2, THRB, NLGN4X, MARCHF1,
ADAMTSL1, GNAL, SLC8A3, PLEKHG1, ROS1, FGF14, PRKCE, VAV2, TDP2, MBP, CREBBP, SRGAP1, BMPR1A, NME7, NUAK1, MAP2K5, DNAJC7, UNC13C, SEMA5A, IL17RD, FRMD6, SHISA9, DSCAM, TMEM233, ARMC2,
NCOA2, SYCE3, PRMT8, NCAM2, ARHGEF3, CNTN4, APCDD1L, SPRED3, SNX29, CTNNA3, DRD2, CDH13, KCNB2, PLPP3, MED27, ESR1, NKX2-5, PAX8, INTS13, USP43, CALCR, RAD51B, SVIL, DBH, DAB1,
SCARA3, DPYD, SLC24A2, RNF220, JAKMIP1, KLHL33, AJAP1, NRG1, SLC35F3, PACSIN1, MCTP2, UROC1, SEZ6L, LOC145845, CSGALNACT1, BMERB1, NELL1, C14orf132, CDKN2B-AS1, ROBO2, PPP6R1, XDH, LOC643542, CHN2, PPARD,
EPHB2, KCNK1, ERBB4, PLCG2, ACAN, TUSC3, CDHR5, MPZL1, LINC02873, SPATA17, LHFPL3, RASSF8, CDH18, TMEM258, GLRX3, PSORS1C3, DCDC2, COL25A1, KCNIP4, FHIT, LIN7A, FADS2, CORIN, C11orf21, USP31,
TCEA3, LPP, CDKAL1, TGFBR3, SLC6A5, SLC9A9, BMP6, ASTN1, NFATC2, LYRM4

Gene list: genetic disease
A disease that has_material_basis_in genetic variations in the human genome. (Human Disease Ontology, DOID_630)
Link: http://jjwanglab.org/gwasdb/gwasdb2/gwasdb2/go_trait/DOID:630
